# mmu-let-7a-1-3p

Organism: Mus musculus
Source: DIANA-TarBase v9

Targets supported by HITS-CLIP (395):
Qki, Foxo3, Son, Rnf149, Abca1, Erlec1, Il1rap, Kdm4a, Fyco1, Fam135a, Scp2, Mbnl2, Ctcf, Zfr, Tollip, Ubfd1, Dbt, Mlec, Ghitm, Kctd15, Ppp3cb, Cand1, Sec62, Ddt, Srebf1,
Spred1, Coq10b, Usp20, Cmas, Atp5f1b, Glul, Sdf4, Nras, Paqr9, Ube4b, Syncrip, Rnf19a, Tns2, Lpcat3, Tnks2, Get3, Uqcrh, Pan3, Ltbp2, Brwd3, Scube2, Ifih1, Fam76b, Corin, Agfg2,
Ireb2, Casz1, Angptl3, Pcx, Srsf1, Pnpla8, Gnb1, Atp6v1b2, Pigr, Itsn1, Dnm1l, Dnajb1, Txlna, Cpb2, Casq2, Pip4p2, Add1, Nvl, Atxn2l, Lrp1, Hycc2, Htatsf1, Cldn1, Msrb1, Arfgef1,
Sptb, Smarca2, Tmx3, Ammecr1l, Alg1, Apba1, Hsp90ab1, Diablo, Atp6ap1, Rev3l, Ppp4c, Tmem123, Polr2a, Ctsb, Rev1, Slc35f6, Fbxw11, Col18a1, Psmd4, Dcun1d4, Fah, Ptprm, Psap, Fn1, Snrnp200,
Tut4, Cuedc1, Tmem168, Cp, Pja2, Tln1, Tnrc6b, Rmnd5a, Dip2b, Nptn, Ldb3, Oga, Slc38a2, Smap1, Pals2, Fgf1, Sec61a1, Arid1a, Arl8b, Polr3e, Tbcd, Aco1, Zbtb20, Rngtt, Susd6,
Ccar1, Tmem38a, Sec24d, Ankrd17, Gm49027, Gnpat, Itgb1, Ddb1, Gsk3b, Sec16a, Rchy1, Casd1, Foxa1, Nup133, Fam43a, Abhd17c, Tmem230, Kpnb1, Prnp, Septin2, Zcchc2, Otud1, Lamc1, Nf2, Alas2,
Arhgef10l, Ubr5, Dock1, Hsd17b4, Hacl1, Egln2, Tbc1d9b, Atp11a, Wee1, Cct3, Ank1, Tpp2, Flnb, Ube2h, Vps11, Ranbp2, Ttn, Pdha1, Agps, Svil, Per1, Acsm3, Csnk1a1, Slc25a5, Rc3h2,
Trip4, Dpysl4, Pcbp2, Ugcg, Vamp3, Mtmr3, Tnpo1, Cand2, Zfp148, Megf8, Znfx1, Mtrex, Psmd11, Rps6kb1, Id3, Ptpn4, Selenot, Wnk1, Scyl2, Mmp15, Cd164, Ndufa9, Ndufb10, Exoc4, Copa,
Bmf, Aox1, Uty, Cpd, Marchf6, Podxl, Mcl1, Tmem63a, Pi4kb, Grina, Herc1, Scarb2, Stk4, Ubr2, Atp7a, Hnrnpl, Vim, Ddx3y, Chd6, Prkar2a, Me1, Nfe2l2, Vps36, Ccny, Snap23,
Dst, Strn4, Ckm, Epc2, Mrc1, Crebl2, Sypl1, Spg7, Acaa2, Ebf3, Pnpla2, Rest, Matr3, Elp1, Fbxo33, Acsl1, Adgre5, 1110059E24Rik, Tgfbr1, Smoc1, Dpy19l1, Usp4, Birc6, Met, Dld,
Gatad2a, Cnot9, Srp19, Pum1, Ppp1r3b, Gm20547, Mau2, Kmt2e, Ep400, Ubr4, Adat1, Nrros, Gk, Nasp, Tacc2, Bmpr2, Ndufaf3, Cox10, Cbfb, Rictor, Atxn1l, Apeh, Acsl4, Tnrc6c, Usp19,
Sub1, Arl1, Rdx, Neb, Ncoa2, Stk35, Slc38a4, Mpdu1, H2bc18, Zranb2, Sucla2, Ppip5k2, Canx, Zfp292, Eln, Ccdc47, Itpripl2, Mttp, Irf1, Zfp532, Arid5b, Abcb11, Usp5, Slc40a1, Sumf1,
Kmt2c, Blmh, Ncald, Zfhx3, Yap1, Gm20441, Hmgcr, Ensa, Wdr45, Arid4b, Gja4, 4833439L19Rik, Ccdc80, Gapvd1, Dgkz, Tubb4b, Actr10, Smad1, Nedd1, Cbx5, Des, Prkar1a, Pah, Dnaja1, Ist1,
Ptcd3, Slc27a5, Aadat, Mylk4, Slc25a44, Grn, Stau1, Ces1f, Yod1, Hadha, Dennd5a, Crp, Satb1, Uck2, Lrrk2, Zfp516, Actr1a, Cpne1, Rbm26, Tex2, Hmgcl, Cct7, Psmd6, Mtus2, Smtn,
Cnot6, Cav2, Cltc, Psme4, Eef1a2, Txnip, Epc1, Nid2, Ryr2, Eps15, Ptprd, Usp10, Helb, Gadd45b, Sh3kbp1, Dcaf10, Btg2, Ralgapb, Itga5, Rlim, Asah1, Cul3, Tgfbrap1, Nfat5, Hectd1,
Pik3r1, Cpt2, Ppp1cb, Mrps35, Fmc1, Edem1, Slc33a2, Styxl2, Wac, Ssr3, Rab8b, Orc2, Ankrd28, Abcd3, Mat1a, Stag2, R3hdm1, Sema4g, Rab2a, Ctnnal1
